Organism: Homo sapiens
Source: Harmonizome dataset Pathway Commons Protein-Protein Interactions
Set type: interacting protein
Association: protein-protein associations from low-throughput or high-throughput protein-protein interaction data
Measurement: association by data aggregation

Genes (20):
- MMP13 (matrix metallopeptidase 13)
- FYN (FYN proto-oncogene, Src family tyrosine kinase)
- ELAVL1 (ELAV like RNA binding protein 1)
- P3H2 (prolyl 3-hydroxylase 2)
- P3H1 (prolyl 3-hydroxylase 1)
- P3H3 (prolyl 3-hydroxylase 3)
- PPIB (peptidylprolyl isomerase B)
- MMP3 (matrix metallopeptidase 3)
- PLOD3 (procollagen-lysine,2-oxoglutarate 5-dioxygenase 3)
- CTSS (cathepsin S)
- PLOD2 (procollagen-lysine,2-oxoglutarate 5-dioxygenase 2)
- COLGALT1 (collagen beta(1-O)galactosyltransferase 1)
- MMP7 (matrix metallopeptidase 7)
- UBC (ubiquitin C)
- CTSB (cathepsin B)
- CRTAP (cartilage associated protein)
- PLOD1 (procollagen-lysine,2-oxoglutarate 5-dioxygenase 1)
- MMP20 (matrix metallopeptidase 20)
- COLGALT2 (collagen beta(1-O)galactosyltransferase 2)
- MMP9 (matrix metallopeptidase 9)

Set: COL15A1
collagen, type XV, alpha 1. This gene encodes the alpha chain of type XV collagen, a member of the FACIT collagen family (fibril-associated collagens with interrupted helices). Type XV collagen has a wide tissue distribution but the strongest expression is localized to basement membrane zones so it may function to adhere basement membranes to underlying connective tissue stroma. The proteolytically produced C-terminal fragment of type XV collagen is restin, a potentially antiangiogenic protein that is closely related to endostatin. Mouse studies have shown that collagen XV deficiency is associated with muscle and microvessel deterioration. [provided by RefSeq, May 2013] (NCBI Entrez Gene Database, 1306)
Link: http://www.ncbi.nlm.nih.gov/gene/1306
